# DANAZOL

Organism: Homo sapiens
Source: Probes & Drugs

Targets (29):
- TACR2 (tachykinin receptor 2): cellular pActivity 4.81
- ADRB3 (adrenoceptor beta 3): cellular pActivity 4.83
- CYP2C8 (cytochrome P450 family 2 subfamily C member 8): biochemical pActivity 5.71
- ADORA3 (adenosine A3 receptor): cellular pActivity 5.08
- CCL2 (C-C motif chemokine ligand 2): inhibitor
- OPRM1 (opioid receptor mu 1): cellular pActivity 5.04
- NR1I2 (nuclear receptor subfamily 1 group I member 2): biochemical pActivity 5.43
- HTR2A (5-hydroxytryptamine receptor 2A): cellular pActivity 5.32
- SHBG (sex hormone binding globulin): biochemical pActivity 8.2
- AR (androgen receptor): agonist; biochemical pActivity 7.92
- CYP2D6 (cytochrome P450 family 2 subfamily D member 6 (gene/pseudogene)): biochemical pActivity 5.56
- ADRA2A (adrenoceptor alpha 2A): cellular pActivity 4.95
- ABCB11 (ATP binding cassette subfamily B member 11): biochemical pActivity 4.73; cellular pActivity 4.73
- CYP2C9 (cytochrome P450 family 2 subfamily C member 9): biochemical pActivity 5.84; cellular pActivity 6.52
- SLC6A2 (solute carrier family 6 member 2): cellular pActivity 5.24
- CHRM3 (cholinergic receptor muscarinic 3): cellular pActivity 5.08
- OPRK1 (opioid receptor kappa 1): cellular pActivity 5.01
- SLC6A3 (solute carrier family 6 member 3): cellular pActivity 5.22
- ESR1 (estrogen receptor 1): agonist; cellular pActivity 5.02
- CYP2J2 (cytochrome P450 family 2 subfamily J member 2): biochemical pActivity 7.71
- ADRA2C (adrenoceptor alpha 2C): cellular pActivity 5.04
- NR3C1 (nuclear receptor subfamily 3 group C member 1): biochemical pActivity 6.96; cellular pActivity 5.54
- SLC6A4 (solute carrier family 6 member 4): cellular pActivity 4.95
- ADRA2B (adrenoceptor alpha 2B): cellular pActivity 4.8
- GNRHR (gonadotropin releasing hormone receptor): negative modulator
- PGR (progesterone receptor): biochemical pActivity 7.03
- DRD3 (dopamine receptor D3): cellular pActivity 4.78
- GNRHR2 (gonadotropin releasing hormone receptor 2 (pseudogene)): negative modulator
- DRD1 (dopamine receptor D1): cellular pActivity 4.84
